MP_CARDIAC_MUSCLE_NECROSIS
Mus musculus, MSigDB 2026.2.Mm, Mammalian Phenotype Ontology

morphological changes resulting from pathological death of cardiomyocytes or a portion of the cardiac muscle tissue; usually due to irreversible damage

Exact source: MP:0010632

Members (24):
- Commd9 (COMM domain containing 9)
- Des (desmin)
- Dmd (dystrophin, muscular dystrophy)
- Hmox1 (heme oxygenase 1)
- Ighmbp2 (immunoglobulin mu DNA binding protein 2)
- Lmna (lamin A)
- Med30 (mediator complex subunit 30)
- Mrtfa (myocardin related transcription factor A)
- Mto1 (mitochondrial tRNA translation optimization 1)
- Myh6 (myosin, heavy polypeptide 6, cardiac muscle, alpha)
- Mylk3 (myosin light chain kinase 3)
- Npr1 (natriuretic peptide receptor 1)
- Ppara (peroxisome proliferator activated receptor alpha)
- Ppp1r13l (protein phosphatase 1, regulatory subunit 13 like)
- Sgca (sarcoglycan, alpha (dystrophin-associated glycoprotein))
- Sgcb (sarcoglycan, beta (dystrophin-associated glycoprotein))
- Sgcd (sarcoglycan, delta (dystrophin-associated glycoprotein))
- Sgcg (sarcoglycan, gamma (dystrophin-associated glycoprotein))
- Slc2a4 (solute carrier family 2 (facilitated glucose transporter), member 4)
- Sod1 (superoxide dismutase 1, soluble)
- Sod2 (superoxide dismutase 2, mitochondrial)
- Spta1 (spectrin alpha, erythrocytic 1)
- Tgfb1 (transforming growth factor, beta 1)
- Xbp1 (X-box binding protein 1)
